Set: MP:0009887 abnormal palatal shelf fusion at midline
Species: Mus musculus
Database: Enrichr library MGI Mammalian Phenotype 2017
Set type: genes associated with a phenotype

Genes (21):
Shox2, Tshz1, Ap2b1, Pds5b, Wdr19, Prrx1, Sgpl1, Tgfb3, Tbx1, Hand2, Fgfr2, Schip1, Gli2, Flna, Rspo2, Tbx3, Tcof1, Fras1, Pdgfc, Ncoa6, Kcnj13
